microRNA set: Atp5h
Species: Mus musculus
Database: miEAA, NPInter mature

microRNAs (18):
mmu-miR-1192, mmu-miR-127-3p, mmu-miR-146a-5p, mmu-miR-146b-5p, mmu-miR-185-5p, mmu-miR-28a-5p, mmu-miR-331-3p, mmu-miR-3473a, mmu-miR-351-5p, mmu-miR-374c-5p, mmu-miR-381-3p, mmu-miR-382-5p, mmu-miR-495-3p, mmu-miR-539-3p, mmu-miR-6367, mmu-miR-6394, mmu-miR-876-5p, mmu-miR-882
